cataract
Homo sapiens, Harmonizome dataset GeneRIF Biological Term Annotations

Partial or complete opacity of the crystalline lens of one or both eyes that decreases visual acuity and eventually results in blindness. Some cataracts appear in infancy or in childhood, but most develop in older individuals. (Sternberg Diagnostic Surgical Pathology, 3rd ed.). Partial or complete opacity of the crystalline lens of one or both eyes that decreases visual acuity and eventually results in blindness. Some cataracts appear in infancy or in childhood, but most develop in older individuals. (Sternberg Diagnostic Surgical Pathology, 3rd ed.)|Partial or complete opacity on or in the lens or capsule of one or both eyes, impairing vision or causing blindness. The many kinds of cataract are classified by their morphology (size, shape, location) or etiology (cause and time of occurrence). (Dorland, 27th ed) (Experimental Factor Ontology, EFO_0001059)

Set type: biological term
Association: gene-biological term associations from literature-supported statements describing functions of genes
Measurement: association by literature curation

Genes (91):
PRDX3, NAT2, CRYAB, ZEB2, CRYBB2, APOE, ERCC2, HSPA1B, BLM, GALT, RGS6, G6PD, NDRG2, OPA3, LIM2, VIM, GSTM1, CRYBA4, TGFB3, CAT, SLC16A12, MTHFR, WFS1, PXDN, BCL2,
CRYGB, COL4A1, SELL, OGG1, EPHA2, GALK1, TGFB1, ERCC6, CRYAA, MIP, GPX1, LMNA, CRYGC, MSRA, GSTT1, SELP, TDRD7, CTNND2, SIRT1, AIPL1, PAX6, MIR184, PON1, GSTO2, ADAM9,
FOXE3, WRN, PCNA, NHS, FTL, LCT, BFSP2, HYCC1, CRYGD, CRYBB1, SLC6A8, CRYGA, UCHL1, ABHD12, APEX1, MYH6, IDO1, HSF4, NXNL1, SOD2, KLC1, AGK, DMBX1, PITX3, CRYGS,
KEAP1, SOD3, CRYBA2, XRCC1, GJA8, GJA3, FN1, TMEM114, CRYBA1, BFSP1, MAF, GCNT2, SELE, TGFB2, ICAM1, SOD1
